Organism: Caenorhabditis elegans
Source: WormEnrichr library GO Biological Process AutoRIF Predicted zscore
Set type: genes predicted for the term from their co-expression with genes already linked to it

Genes (200):
let-60, B0286.1, syd-2, cst-1, csk-1, ham-2, nlr-1, smp-1, vab-3, miz-1, apg-1, sup-12, dip-2, lin-59, hmp-1, atf-2, ttbk-7, zag-1, C02B10.3, vab-23, pqn-80, cec-1, mbk-2, nhr-20, F46H5.4,
F58H1.5, madd-2, ZK484.3, F38B7.3, lgl-1, toca-1, ceh-48, mel-11, fmil-1, Y48G1C.12, tres-1, C33A11.2, grk-1, F47G4.4, apb-1, T09B4.5, lin-17, K04B12.2, let-526, F33G12.6, exc-4, F53B3.5, dep-1, daf-1, ddr-2,
ksr-1, K10C3.4, ain-1, ing-3, rin-1, epc-1, lin-26, nfyb-1, kal-1, afd-1, let-607, C05D9.7, ark-1, unc-84, K09F5.6, pac-1, zfp-1, cbp-1, jmjd-3.1, spc-1, pat-9, pqn-53, R03H10.2, nra-3, pptr-1,
lsy-22, cwn-2, zig-10, unc-70, cnt-2, dlg-1, sax-3, apl-1, magi-1, dpy-27, ncx-3, T02E9.5, vab-1, mig-15, prkl-1, C17H11.6, daf-19, tcl-2, dpy-21, W03G11.4, rnf-121, M01B12.4, C05E11.3, casc-3, M03D4.4,
hbl-1, din-1, madf-2, elt-6, dyf-7, F57G12.1, sup-37, ftt-2, tol-1, hmr-1, flh-2, F20C5.6, set-19, rgl-1, lat-1, crb-1, grdn-1, ptrn-1, ags-3, Y57G11C.33, ceh-6, F07C6.4, T28F4.1, C06B8.7, sam-10,
epn-1, cey-1, Y119C1B.10, Y54G11A.9, Y49A10A.2, pha-4, efn-4, F52G3.1, T10D4.6, ced-11, atf-6, mig-38, sdn-1, jamp-1, R04E5.8, somi-1, ptp-3, efn-2, klp-20, ceh-20, lron-11, eva-1, F57A8.1, syg-2, mig-10,
cutl-16, klc-2, sox-2, ina-1, C33D9.6, plx-2, unc-129, egl-27, flcn-1, mig-2, M02E1.1, rho-1, Y37E11AM.2, Y64G10A.7, F36D4.5, bed-2, F54B11.5, C16H3.3, C05A9.2, ZK287.1, praf-3, F38B6.6, R148.5, igcm-3, cap-1,
F35D2.3, nhl-3, F52H2.1, goa-1, baz-2, dsh-1, nosr-1, M01B2.10, ceh-58, F14B4.1, chd-7, W06H8.6, hmg-1.1, spk-1, set-16, skr-21, osg-1, irx-1, F31A3.5, ctn-1, pros-1, ehs-1, pqn-41, ldb-1, nuaf-6

Set: actin cytoskeleton reorganization (GO:0031532)
